GO term: purine nucleobase transport
Species: Arabidopsis thaliana
Database: Gene Ontology annotations
Description: The directed movement of purine bases, one of the two classes of nitrogen-containing ring compounds found in DNA and RNA, into, out of or within a cell, or between cells, by means of some agent such as a transporter or pore.
Identifier: GO:0006863
Synonyms: purine base transmembrane transport; purine base transport
Parent terms: is a nucleobase transport
Child terms with annotated genes: adenine transport (4); guanine transport (4); hypoxanthine transport (2); xanthine transport (1); purine nucleobase transmembrane transport (27)
Aspect: biological process
Evidence codes: IDA direct assay; IMP mutant phenotype; TAS traceable author statement

Genes annotated directly (21):
- PUP7 (purine permease 7): acts upstream of or within, TAS PMID:10662864
- PUP3 (purine permease 3): acts upstream of or within, TAS PMID:10662864
- PUP5 (purine permease 5): acts upstream of or within, TAS PMID:10662864
- PUP10 (purine permease 10): acts upstream of or within, TAS PMID:10662864
- PUP8 (purine permease 8): acts upstream of or within, TAS PMID:10662864
- PUP17 (purine permease 17): acts upstream of or within, TAS PMID:10662864
- PUP19 (purine permease 19): acts upstream of or within, TAS PMID:10662864
- PUP14 (purine permease 14): acts upstream of or within, TAS PMID:10662864
- AZG2 (Xanthine/uracil permease family protein): acts upstream of or within, IMP PMID:19121308
- ATPUP13 (Drug/metabolite transporter superfamily protein): acts upstream of or within, TAS PMID:10662864
- PUP15 (purine permease): acts upstream of or within, TAS PMID:10662864
- AZG1 (AZA-guanine resistant1): acts upstream of or within, IMP PMID:19121308
- PUP1 (purine permease 1): acts upstream of or within, IDA PMID:12662305
- PUP18 (purine permease 18): acts upstream of or within, TAS PMID:10662864
- PUP11 (purine permease 11): acts upstream of or within, TAS PMID:10662864
- PUP6 (purine permease 6): acts upstream of or within, TAS PMID:10662864
- PUP12 (purine permease 12): acts upstream of or within, TAS PMID:10662864
- PUP9 (purine permease 9): acts upstream of or within, TAS PMID:10662864
- PUP4 (purine permease 4): acts upstream of or within, TAS PMID:10662864
- PUP2 (purine permease 2): acts upstream of or within, TAS PMID:10662864
- PUP16 (purine permease 16): acts upstream of or within, TAS PMID:10662864

Further genes annotated to more specific terms (7):
- AT1G57980 (Nucleotide-sugar transporter family protein)
- AT4G18205 (Nucleotide-sugar transporter family protein)
- AT4G18220 (Drug/metabolite transporter superfamily protein)
- ATPUP20 (miscRNA)
- NAT12 (nucleobase-ascorbate transporter 12)
- PDE135 (Xanthine/uracil permease family protein)
- UPS5 (ureide permease 5)
